Organism: Homo sapiens
Source: ChEA3 tissue library, all tissues
Content: genes co-expressed with the factor in samples of this tissue

Co-expressed genes (300):
ZBTB12BP, RXFP2, RP11-252I14.1, RNASE3, RNASE2, RAB44, ELANE, RPS15AP36, AZU1, PGLYRP1, MPO, BPI, TRGJP1, AC096582.9, RETN, DEFA4, DEFA1, RFLNB, MMP8, NPW, PRAM1, TESK2, PADI4, ATP8B4, CAMP,
HBM, RP11-3K24.1, CATSPERQ, CTA-246H3.11, PRTN3, DEFA3, PRG3, CEACAM8, DUX4L46, FKBP14, AP5B1, CLEC11A, PRG2, DOK3, MS4A3, OXER1, TBC1D3C, ADGRG3, DEFA1B, LTF, SRGN, HGSNAT, GAPDHP33, SMIM35, SLC71A3P,
NCF4, RP11-872D17.8, GRK2, ARHGAP4, CICP14, SLC17A9, FES, SPI1, EPX, AL135791.1, SERPINB10, SAP25, UNC13D, GPSM3, ARRB2, HK3, GRK6, SERPINB1, SIGLEC5, AC018755.18, STUB1, ITGAM, CTSG, LTB4R, CFP,
RAB32, SIGLEC14, APOBR, CNPY3, NFAM1, GFI1, CEACAM3, NCF1B, MAN2B1, S100A8, HSD17B1P1, WAS, VN1R42P, C19orf38, MYO1F, C11orf21, MSRB1, S100A12, GYPC, LYL1, IL17RA, FUT4, CCDC88B, ARHGAP9, NADK,
SLC22A4, HBB, NUCB2, TSPO2, NRROS, METAP1D, VSIR, BAZ1A, LRRCC1, ALOX5, GCA, TMEM86B, RP11-106E7.1, LPCAT2, MAPK14, SLC75A1, KRT8P39, AIF1, OSCAR, ARHGAP45, PSTPIP1, PARVG, MYB, SYK, P2RX1,
FUT7, ZSWIM5P1, CYBA, IRAK3, CCDC140, CORO1A, SIRPB1, STXBP2, TLR9, PRSS57, EFHD2, SPNS3, PLCB2, FHIP1B, VASP, GNAI2, PLBD1, RBP5, FMNL1, FGR, RP11-43D4.2, GRAMD4, ICAM3, YPEL5P2, PTAFR,
S100A9, P2RY13, OGFR, HCK, RHOG, RP11-927P21.7, HBA1, ABTB1, CSF2RB, LRRC25, LILRA2, KCNAB2, ULK4P2, FAM53A, MTMR8, RNF166, ATG16L2, HCG27, RGCC, ARAP1, SIRPB2, RIN3, CEBPA, NCF1, NCF1C,
RPS6KA1, NBEAL2, THEMIS2, KLF7P1, TALDO1, RASGRP4, TAF3, ARHGAP30, SHKBP1, ANHX, CORO7, RGS14, SLC8B1, GMIP, FPR1, TSPO, FCN1, IRF5, ADAM8, HCLS1, OAZ1, DEF6, HBA2, RASGRP2, NLRC4,
SELPLG, NCF2, LILRB3, BST1, DENND3, IFNA20P, DDX3Y, LILRA6, NUP210, AOAH, GLT1D1, ABCA7, R3HDM4, MFNG, LSP1, PTPN6, LPO, LRCH4, CLEC12A, FRAT1, ZDHHC18, MCEMP1, DPEP2, CYP4F3, APBB1IP,
FOLR3, FKBP8, FERMT3, CD302, TCIRG1, ANKRD13D, MMP25, PIK3CD, EMB, NCKAP1L, ADGRE5, TRIM10, ARHGAP25, HRH2, PRKCD, RASSF2, SPN, NTNG2, EVI2B, ANKRD18A, QTGAL, RELT, HVCN1, ITPA, RP13-638C3.6,
MAPKAPK3, DYSF, EPB42, PPRC1, TYK2, NUTM2A, TBXAS1, ITGA4, ENTR1, ATP2A3, PPP6R1, IMPDH1, GOLGA8N, CXCR1, CTDSP1, IFIT1B, PSTPIP2, CD300LB, CYBB, RAC2, KBTBD11, MNDA, LAPTM5, GGTA1P, CSF3R,
HNRNPLP1, FGD3, TREML2, FCGR1CP, SIPA1, C5AR1, FGF18, IL6R, TSPAN32, TNFRSF10C, CD4, SYTL1, SIGLEC9, DOCK2, CCR3, CDA, ZBTB34, JDP2, LILRA5, TENT5A, RGS19, ADGRE3, ITGAX, CDC34, PLEKHO2

Transcription factor: CEBPE (CCAAT enhancer binding protein epsilon)
